Organism: Schizosaccharomyces pombe
Source: PomBase single-locus phenotype annotations

Genes whose perturbation gives this phenotype (1):
- mga2 (IPT/TIG ankyrin repeat-containing transcription regulator): mga2delta (deletion, Substance quantification) PMID:27053105

Further genes annotated to more specific terms (8):
cfr1, duc1, efr3, its3, lsb6, pdr16, pik1, spo20

Phenotype: decreased cellular phosphoinositide level
A cell phenotype observed in the vegetative growth phase of the life cycle in which the amount of a phosphoinositide measured in a cell is lower than normal. A phosphoinositide is any phosphatidylinositol that is phosphorylated at one or more of the hydroxy groups of inositol.
Identifier: FYPO:0005588
Synonyms: decreased cellular phosphoinositide level during vegetative growth; reduced cellular phosphoinositide level
Parent terms: is a altered cellular phosphoinositide level; is a decreased level of substance in cell during vegetative growth
Child terms with annotated genes: decreased phosphatidylinositol phosphate level in plasma membrane (8)
